# ETV1 (ETS variant transcription factor 1)

Organism: Homo sapiens
Source: ChEA3 tissue library, osteoblast
Content: genes co-expressed with the factor in samples of this tissue

Co-expressed genes (299):
PHLDA1 IRX3 CTSL EVI2B COL10A1 GOLM1 RFX8 TGIF1 ARHGEF3 TNFRSF19 VDR ARHGAP22 HPS3 DUSP6 CNIH3 DDO C1GALT1 THEMIS2 GRIN2A C3orf18 CD63 TNFRSF1B SLC14A1 DUXAP8 NRP1
CCN6 HLA-DPA1 MMP2 MAPKAPK3 MTRNR2L4 STEAP3 RAB36 GSAP VAC14 SPATA20P1 CD74 FRMD7 IBSP C1QL2 DYRK3 ITPR3 SLC20A1 HOXC9 UPP1 SH3TC1 KCNS1 HLA-DPB1 STRIP2 DUXAP9 GJB2
CTSS LA16C-60H5.7 AL589743.1 NUMB DNM1P33 SQSTM1 TCF7 KCNJ15 GDNF TP63 CARS2 HLA-DRA GAS7 OSBPL3 ILDR2 RNF144A MTRNR2L2 PPFIBP1 SLC31A2 NF1P4 ANKRD20A5P SMKR1 MCOLN3 GLB1L RBM22P3
ENPP5 HLA-DRB1 SLC35E4 NINJ2 MTSS1 NEK6 NKX3-1 SLC49A3 PLA2G5 ACP7 GID4 TNFSF18 RAB27B SLC25A37 FAM124A KCNK15 HOXC5 SPP1 SLC2A3 C3orf80 TTC8 ZNF365 NTNG2 CPSF4 RP11-92C4.4
HEXB ROS1 MILR1 PREX1 IL16 ABR TRIM25 LBP EGFLAM HSPA9 NEK11 NBEAP3 CLBA1 SERINC5 RP11-100E13.3 RP11-496I2.5 BAALC SMCR8 FLVCR2 CXADRP2 GALNS SLC18B1 RIN1 SNED1 AIM2
IFI30 C2 KLHL21 PTTG1IP MFHAS1 HLA-DRB5 NPC1 CYP4F35P RP1-200G19.1 GPR68 CARD6 FAM157A CD68 ANKRD30B NIBAN2 CREG1 RP11-34P13.15 FERD3L HGF FMN1 CRYM FRMD5 HOXC4 APOL1 LGALS3
RPL7P53 LRRC8E PDPN SMYD3 OSBP2 HOXC8 SNX18P26 NSMAF CFI ZBTB7C TACR1 DCDC2 AMDHD2 PI4K2A HK2 PDGFC RP11-703I16.3 FIP1L1 ICAM2 WDR81 HOXA7 CPEB1 GBA1 CRYBG1 ADAMTS16
CHST11 LRRC15 RP11-366M4.15 FAM111A HLA-DRB7 P2RX6 LCNL1 FZD8 MIPEP ANGPTL5 TMEM233 CTD-2287O16.1 GSC2 FBXO32 ANKRD30BP1 HOXD3 NRXN2 RPS7P12 SUPV3L1 RPS23P8 RP11-927P21.4 ZFYVE28 RP11-309L24.4 CLIP2 TPST1
RNF149 ENOSF1 TMEM63B ANO5 RP11-757O6.6 IFI16 HLA-DRB8 SLC1A3 TMEM255B CLCN7 MROH1 ARHGAP27 RP11-160C18.4 NRG1 KCP VCAM1 IQCJ SEMA7A ABCC3 ARSG SAMD4B CH507-42P11.8 MPZ TSC22D1 MED15P6
CPNE7 HLA-DOA LLNLF-173C4.1 SLC6A6 CFAP99 TMEM231 MLPH SMIM3 SERPINE2 HOXC10 LL0YNC03-29C1.1 EGR2 SPAG17 HOXC6 RHOT1P1 PTPN20 NF1P6 RPL36AP6 CASP4 CCDC68 ABCA1 HGS ZNF385D RPL21P13 TXLNB
HLX CYB5D1 NECTIN4 GLB1L3 LRIG1 RP11-496I2.7 KLHL3 PDXK GM2A PGAM1P7 AC016582.2 INA MTRNR2L6 GALM USP32P3 ALPK1 ADCY8 HCG4 CCN5 RP11-536C10.19 UBC STX1A TCTN2 SPATA13 TSEN15P2
SALL4 HOXA6 IQSEC2 NR0B1 HMGXB3 FRG1GP PRCD BMP2K CACNA1G BACE2 KAAG1 CCL28 RTN4RL1 MBD4 SLC16A6 MED15P1 ERN1 RP11-34P13.16 SNX9 TBC1D2 MRAP2 FAP DNAI3 PTPRE
